# positive regulation of protein ubiquitination (GO:0031398)

Organism: Danio rerio
Source: FishEnrichr library GO Biological Process 2018
Set type: genes annotated to a Gene Ontology biological process

Genes (19):
klhl40a, mib2, dcun1d3, pef1, mib1, ube2nb, dcun1d4, ccdc22, phf23b, dcun1d1, phf23a, dcun1d2a, clu, commd1, stub1, ube2d1b, klhl40b, dcun1d5, dcun1d2b
